Organism: Mus musculus
Source: Gene Ontology annotations
Aspect: biological process
Evidence codes: IEA electronic annotation; IMP mutant phenotype; ISO sequence orthology; TAS traceable author statement

Genes annotated directly (9):
- Ahr (aryl-hydrocarbon receptor): involved in, IMP PMID:14644620
- Eva1a (eva-1 homolog A, regulator of programmed cell death): acts upstream of or within, IMP PMID:28151473
- Fgf9 (fibroblast growth factor 9): involved in, TAS PMID:20299672
- Gsk3a (glycogen synthase kinase 3 alpha): involved in, IMP PMID:20516643
- Hey2 (hairy/enhancer-of-split related with YRPW motif 2): involved in, IMP PMID:12372254
- Notch1 (notch 1): involved in, IMP PMID:20890042
- Rbpj (recombination signal binding protein for immunoglobulin kappa J region): involved in, IMP PMID:21493891
- Tgfb2 (transforming growth factor, beta 2): involved in, TAS PMID:20299672
- Tgfbr2 (transforming growth factor, beta receptor II): involved in, IMP PMID:20652948

Genes annotated directly: involved in, IEA; ISO (5):
- Npy5r (neuropeptide Y receptor Y5)
- Sfrp2 (secreted frizzled-related protein 2)
- Foxf1 (forkhead box F1)
- Npy2r (neuropeptide Y receptor Y2)
- Cpe (carboxypeptidase E)

Further genes annotated to more specific terms (9):
- Bcl2l13 (BCL2 like 13)
- Ednra (endothelin receptor type A)
- Hand1 (heart and neural crest derivatives expressed 1)
- Klk1b1 (kallikrein 1-related peptidase b1)
- Naglu (alpha-N-acetylglucosaminidase (Sanfilippo disease IIIB))
- Pcdha9 (protocadherin alpha 9)
- Ryr2 (ryanodine receptor 2, cardiac)
- Smad4 (SMAD family member 4)
- Tbx5 (T-box 5)

GO term: cardiac left ventricle morphogenesis
The process in which the left cardiac ventricle is generated and organized.
Identifier: GO:0003214
Parent terms: is a cardiac ventricle morphogenesis
Child terms with annotated genes: cardiac left ventricle formation (3); left ventricular cardiac muscle tissue morphogenesis (6); circumferential growth involved in left ventricle morphogenesis (1)
